Organism: Mus musculus
Source: Enrichr library ENCODE Histone Modifications 2015
Set type: genes marked by a histone modification in a cell type, from ChIP-seq
Resource: http://genome.ucsc.edu/ENCODE/downloads.html

Genes (1999):
0610005C13Rik, 0610009L18Rik, 0610030E20Rik, 1110038B12Rik, 1600012H06Rik, 1600020E01Rik, 1700007J10Rik, 1700008J07Rik, 1700019A02Rik, 1700034H15Rik, 1700034P13Rik, 1700048M11Rik, 1700052K11Rik, 1700067K01Rik, 1700094J05Rik, 1700102P08Rik, 1700109H08Rik, 1700110C19Rik, 1700120K04Rik, 1810009A15Rik, 2200002D01Rik, 2310033P09Rik, 2310061I04Rik, 2410002F23Rik, 2410004B18Rik,
2410021H03Rik, 2510002D24Rik, 2610020C07Rik, 2610035F20Rik, 2810021J22Rik, 2900060B14Rik, 2900092D14Rik, 3110009E18Rik, 3110021N24RIK, 3110039M20Rik, 3110040N11Rik, 3110070M22Rik, 4930413G21Rik, 4930414N06Rik, 4930447N08Rik, 4930455C13Rik, 4930478L05Rik, 4930488L21Rik, 4930539J05Rik, 4930565N06Rik, 4930579G18Rik, 4930590J08Rik, 4931403G20Rik, 4931431C16Rik, 4931440J10Rik,
4933400F21Rik, 4933406J10Rik, 4933427D14Rik, 5730405O15Rik, 5730480H06Rik, 5930403L14Rik, 6230400D17Rik, 6430411K18Rik, 6430550D23Rik, 6430562O15Rik, 9130221H12Rik, 9330159F19Rik, 9430041J12Rik, 9430060I03Rik, 9530052E02Rik, A330076H08Rik, A730008H23Rik, A830082N09Rik, A930013F10Rik, A930041C12Rik, Aatf, Abcb6, Abcf3, Abhd16a, Abt1,
Acaca, Acads, Accs, Acd, Acrbp, Actb, Actg1, Actl7a, Actr8, Adam1a, Adam8, Adat1, Adcy3, Adcy6, Adgrl2, Adhfe1, Adnp, Adprhl1, Adrm1, AF357355, AF357399, AF357425, AF357426, Agbl2, Ager,
Ago1, Ahsa2, AI837181, Aifm3, Aip, Airim, Airn, Akt3, Aldoc, Alg11, Alkbh3os1, Alkbh4, Alkbh5, Alkbh6, Alkbh7, Alyref, Amdhd2, Amer2, Amh, Amigo1, Amigo3, Amt, Anapc11, Anapc2, Anapc5,
Angptl7, Ank2, Ankrd12, Ankrd49, Ankrd50, Ankrd52, Ankrd54, Ankrd61, Aoc2, Aoc3, Apc2, Apex1, Apon, Araf, Arf3, Arf5, Arf6, Arfip2, Arhgap1, Arhgap23, Arhgap5, Arhgef25, Arid3b, Arl10, Arl16,
Arl2bp, Arl6ip4, Armcx4, Arx, Asb3, Asb6, Ascl1, Ash1l, Asic1, Asphd2, Atad1, Atat1, Atg4d, Atp2a2, Atp5f1a, Atp5f1b, Atp5f1d, Atp5f1e, Atp5mc3, Atp5me, Atp5pb, Atp6v0a4, Atp6v1h, Atxn7l3b, AU022751,
AU040972, Avil, AY074887, B130034C11Rik, B230119M05Rik, B3galt4, B3gat1, B3gnt4, B3gnt9, B430010I23Rik, B4galt2, B4galt3, Babam1, Bach2, Baiap2l2, Banf1, Bax, Baz2a, Bbs1, BC018242, BC024978, BC029214, BC029722, BC031181, BC048609,
BC056474, Bckdk, Bcl2l10, Bex2, Bex3, Bhlha15, Bhlhb9, Bicra, Bicral, Birc2, Bnipl, Brd8, Brd8dc, Bricd5, Brms1, Brsk1, Brwd1, Bscl2, Btbd6, Btf3, Bub1b, Bud23, Bud31, C130036L24Rik, C1qbp,
C1qtnf12, C1qtnf5, C530005A16Rik, Ca15, Cacna1c, Cacna1d, Cacng7, Cacng8, Cactin, Calr, Capn11, Casc3, Cavin4, Cbx5, Cbx8, Ccar1, Ccdc121, Ccdc121rt3, Ccdc136, Ccdc137, Ccdc138, Ccdc154, Ccdc157, Ccdc169, Ccdc186,
Ccdc24, Ccdc59, Ccdc62, Ccdc78, Ccdc8, Ccdc97, Ccn1, Ccnb1, Ccne2, Ccnl1, Ccnl2, Ccnq, Cct8, Cd2bp2, Cd68, Cdca3, Cdca4, Cdca8, Cdk4, Cdk7, Cdkn1b, Cdon, Cebpz, Cel, Cend1,
Cenph, Cep135, Cep295, Cep76, Cep95, Cetn3, Cfap119, Cfap141, Cfap410, Cfap53, Cfap61, Cfap97, Cfl1, Cfp, Chchd1, Chd2, Chd8, Cherp, Chml, Chmp2a, Chrna10, Chrnb2, Chtop, Ciao1, Cideb,
Cited2, Ckap5, Ckb, Clcn1, Cldn15, Cldn25, Clhc1, Clic3, Clp1, Cmya5, Cnbd2, Cnih2, Cnot12, Cnpy2, Cntf, Coa5, Copb1, Coro1b, Cort, Cox18, Cox20, Cox5b, Cox6a1, Cox7a1, Cox8a,
Cox8b, Cpne9, Cpt1b, Cpt1c, Cracd, Cracr2b, Crip2, Crnkl1, Csnk2a2, Csnk2b, Cstb, Cstf2t, Ctrl, Ctsk, Ctxn1, Cul4a, Cul7, Cwc15, Cyb561d1, Cyba, Cyc1, D030047H15Rik, D130020L05Rik, D330041H03Rik, D4Ertd617e,
D8Ertd738e, D930015M05Rik, Dancr, Dapk3, Dazap1, Dbi, Dcdc2b, Dchs1, Ddah2, Ddb1, Ddi2, Ddit4, Ddx17, Ddx24, Ddx41, Ddx46, Ddx5, Ddx51, Ddx55, Ddx56, DEAR1, Dennd1c, Denr, Dgcr2, Dhx58,
Diaph1, Dis3, Dlgap5, Dlx2, Dlx5, Dlx6, Dlx6os2, Dmac1, Dmap1, Dmpk, Dnaaf2, Dnah10, Dnaja1, Dnajb14, Dnajb5, Dnajc14, Dnajc19, Dnajc28, Dnajc9, Dnase1, Dnase1l2, Dnase2a, Dnd1, Dnmt3aos, Dnttip1,
Dnttip2, Doc2g, Dok3, Gpt, Dph2, Dph7, Dpm1, DQ267102, Dqx1, Drap1, Drc4, Drg2, Dtx3, Dtymk, Dus3l, Dvl2, Dynll1, Dynll2, Dynlt4, Dyrk1b, Dyrk4, Dzip1, E130304I02Rik, E2f4, E330033B04Rik,
Eaf1, Eci1, Ecm1, Edc4, Edrf1, Eef1a1, Eef1b2, Eef1d, Eef2, Egfl8, Ehbp1l1, Eid2, Eid3, Eif1, Eif1ad, Eif2b1, Eif2b2, Eif2b4, Eif2b5, Eif3c, Eif3g, Eif3i, Eif3k, Eif3l, Eif4a1,
Eif4a2, Eif4ebp3, Eif4g2, Eif5, Elmo3, Elob, Elof1, Eml2, Emsy, Entr1, Entrep3, Epm2aip1, Epn1, Eras, Ergic3, Eri2, Erlec1, Erln, Ess2, Etohd2, Etv3, Evi2a, Evi2b, Exoc8, Exosc10,
Exosc2, Exosc6, Exosc9, F420014N23Rik, Faap100, Fadd, Fam174c, Fam216a, Fam219aos, Fam219b, Fam50a, Fam76b, Fan1, Farp2, Fastk, Fastkd5, Fat1, Fat3, Fau, Fbrs, Fbxl12, Fbxl14, Fbxl22, Fbxo44, Fbxo6,
Fcer1g, Fdps, Fdx2, Fermt3, Fgfr3, Fibp, Fignl2, Fimp1, Fiz1, Fndc9, Foxp1, Foxred1, Foxred2, Frey1, Frs3os, Fscn3, Ftl1, Ftsj3, Fzd2, Fzd8, G530011O06Rik, G6B, Gabarap, Gabarapl2, Gabpb2,
Gad2, Gadd45g, Gal3st4, Gale, Galnt4, Gapdh, Gapdhs, Garre1, Gas1, Gas5, Gatad2b, Gatd3a, Gba1, Gcn1, Gcnt7, Gdap10, Gdap2, Rgs16, Gdi1, Gdpd3, Get3, Ghrl, Gid8, Gigyf1, Gjc2,
Glb1l, Glce, Glmp, Gm10052, Gm10336, Gm10390, Gm10532, Gm10578, Gm10677, Gm10791, Gm10941, Gm11149, Gm11517, Gm11944, Gm12238, Gm12359, Gm128, Gm14057, Gm14137, Gm15350, Gm15401, Gm15413, Gm15421, Gm15471, Gm15612,
Gm15708, Gm15760, Gm15772, Gm16523, Gm16617, Gm16861, Gm16907, Gm16973, Gm16982, Gm17066, Gm19395, Gm19461, Gm19557, Gm19710, Gm19897, Gm20300, Gm20337, Gm2518, Gm3086, Gm3219, Gm38431, Gm4566, Gm5512, Gm5617, Gm5643,
Gm5801, Gm5901, Gm6525, Gm6607, Gm6654, Gm6994, Gm9079, Gmeb2, Gmip, Gnas, Gnb3, Gng14, Gnl3, Gosr1, Gp1bb, Gpaa1, Gpank1, Gpbar1, Gpd1, Gpha2, Gpn2, Gpn3, Gpr151, Gpr161, Gpr18,
Gpr21, Gpr62, Gprin1, Gps1, Gps2, Gpx1, Gpx2-ps1, Grin2c, Gsto2, Gtf2f1, Gtf2h3, Gzmm, H13, H2ax, H3f3b, Hamp, Hapstr1, Hax1, Ppox, Hdac4, Heatr3, Hectd3, Hes1, Hes5, Hes6,
Hgh1, Hgs, Hif1an, Higd1b, Higd2a, Hjurp, Hmces, Hmg20b, Hmgb1, Hmgb2, Hmgn1, Hmgn2, Hnrnpa0, Hnrnpa1, Hnrnpab, Hnrnpc, Hnrnpdl, Hnrnpl, Hnrnpu, Hsbp1, Hsd17b8, Hsd3b7, Hsf5, Hsp90aa1, Hsp90ab1,
Hspa13, Hspa5, Hspa8, Hspb6, Hspb9, Htr2b, Hyls1, Hypk, Iah1, Id4, Ide, Ids, Iffo1, Ifi30, Ifi35, Ift56, Igfbpl1, Igflr1, Igsf6, Ik, Il17c, Il18bp, Ilf2, Impdh2, Ing4,
Inpp5e, Insm1, Ints15, Ints2, Ints5, Ints6, Ip6k2, Ipo4, Iqcc, Irf7, Irf9, Isca1, Iscu, Itga10, Itgb1bp2, Jade3, Jmjd8, Jpt2, Jun, Kansl2, Kbtbd4, Kbtbd7, Kcnb1, Kcnj14, Kcnk7,
Kcnrg, Kctd5, Kdelr1, Kdelr2, Kdm4d, Kdm6b, Khdc4, Khnyn, Kif14, Klhdc3, Klhdc9, Klhl17, Klhl41, Klhl9, Kpnb1, Krtcap3, Kti12, Ktn1, L3mbtl1, Lat, Lcmt2, Lcor, Lcorl, Lct, Ldhal6b,
Ldhd, Ldlrad1, Leap2, Lemd2, Lenep, Leng8, Leng9, Lhx2, Lias, Lig1, Lime1, Lin7b, Llgl2, Llph, Lman2, Lmbrd2, Lmln, LOC100503496, LOC106740, LOC171588, Lockd, Lpar2, Sap25, Lrrc14b, Lrrc66,
Lrrn4cl, Lrsam1, Lsm3, Lsmem1, Ly6g5b, Lyset, Lysmd1, Fez1, Lzts1, Mab21l1, Mab21l2, Macf1, Bap1, Mamdc4, Map1lc3a, Map3k13, Map4k2, Mapk7, Mapk8ip1, Mapkap1, Ebf3, Marcksl1, Marveld2, Maz, Mblac1, Mcl1,
Mcm7, Mcoln1, Mcts2, Mdm2, Mdp1, Mea1, Meaf6, Med11, Med22, Med23, Med25, Mettl25, Mettl6, Mex3a, Mfn2, Mfrp, Midn, Mief1, Mif, Mir100, Mir100hg, Mir101a, Mir101b, Mir103-1, Mir103-2,
Mir106b, Mir107, Mir1188, Mir1190, Mir1193, Mir1197, Mir1224, Mir1249, Mir124a-1, Mir124a-1hg, Mir124a-2, Mir124a-3, Mir1251, Mir125a, Mir125b-1, Mir127, Mir128-1, Mir1306, Mir130a, Mir133a-1, Mir134, Mir135a-1, Mir135a-2, Mir135b, Mir136,
Mir140, Mir144, Mir149, Mir150, Mir153, Mir154, Mir15a, Mir16-1, Mir17, Mir17hg, Mir18, Mir181a-1, Mir181a-2, Mir181b-1, Mir181b-2, Mir181c, Mir181d, Mir1839, Mir1843a, Mir1843b, Mir186, Mir1892, Mir1894, Mir1895, Mir1896,
Mir1898, Mir1902, Mir1905, Mir1906-2, Mir1930, Mir1933, Mir1934, Mir194-1, Mir1943, Mir1947, Mir1949, Mir1953, Mir195a, Mir1960, Mir1964, Mir1966, Mir1967, Mir1969, Mir1981, Mir1982, Mir199a-1, Mir19a, Mir19b-1, Mir1a-2, Mir1b,
Mir207, Mir20a, Mir215, Mir218-1, Mir219a-2, Mir21a, Mir23a, Mir23b, Mir24-1, Mir24-2, Mir25, Mir26a-2, Mir26b, Mir27a, Mir27b, Mir296, Mir298, Mir299a, Mir300, Mir301, Mir302a, Mir302b, Mir302c, Mir302d, Mir3057,
Mir3058, Mir3060, Mir3061, Mir3062, Mir3063, Mir3064, Mir3066, Mir3068, Mir3069, Mir3070a, Mir3070b, Mir3071, Mir3072, Mir3074-1, Mir3074-2, Mir3075, Mir3076, Mir3078, Mir3082, Mir3087, Mir3091, Mir3093, Mir3094, MIR3096, MIR3096B,
Mir3097, Mir30a, Mir30c-1, Mir30c-2, Mir30d, Mir30e, Mir3100, Mir3101, Mir3102, Mir3103, Mir3104, Mir3108, Mir3112, Mir32, Mir323, Mir324, Mir326, Mir328, Mir329, Mir33, Mir330, Mir331, Mir335, Mir337, Mir340,
Mir341, Mir343, Mir344g, Mir3473a, Mir3473d, Mir3474, Mir350, Mir3572, Mir367, Mir369, Mir370, Mir374b, Mir374c, Mir376a, Mir376b, Mir376c, Mir377, Mir379, Mir380, Mir381, Mir382, Mir3967, Mir3971, Mir409, Mir410,
Mir411, Mir412, Mir421, Mir431, Mir432, Mir433, Mir434, Mir451a, Mir453, Mir485, Mir487b, Mir488, Mir493, Mir494, Mir495, Mir496a, Mir497, Mir5098, Mir5101, Mir5107, Mir5108, Mir5113, Mir5114, Mir5119, Mir5121,
Mir5129, Mir5132, Mir5134, Mir539, Mir540, Mir541, Mir543, Mir546, Mir568, Mir654, Mir664, Mir665, Mir666, Mir667, Mir668, Mir671, Mir673, Mir674, Mir677, Mir678, Mir679, Mir686, Mir687, Mir693, Mir697,
Mir7-1, Mir7-2, Mir700, Mir702, Mir704, Mir706, Mir708, Mir709, Mir719, Mir744, Mir758, Mir761, Mir770, Mir872, Mir877, Mir882, Mir9-1, Mir9-2, Mir9-2hg, Mir9-3, Mir92-1, Mir93, Mir98, Mir99a, Mir99b,
Mirg, Mirlet7a-1, Mirlet7c-1, Mirlet7d, Mirlet7e, Mirlet7f-1, Mirlet7f-2, Mirlet7g, Mis12, Misp, Mlf2, Mllt1, Mmp14, Moap1, Mocs3, Mgat2, Morc2a, Mpc1l, Mpdu1, Mpnd, Mpp4, Mpv17, Mrpl11, Mrpl12, Mrpl17,
Mrpl22, Mrpl28, Mrpl33, Mrpl41, Mrpl49, Mrpl51, Mrpl52, Mrpl53, Mrpl9, Mrps18b, Mrps2, Mrps21, Mrs2, Msantd4, Msh4, Msmp, Mss51, Mta2, Mterf4, Mtg2, Mtmr9, Mvp, Mydgf, Myg1, Myo15a,
Myo18a, Naa30, Nabp2, Nadk, Nanos3, Naprt, Narf, Nat14, Naxe, Ncapd2, Nckipsd, Ncoa6, Ncor1, Drg1, Ndst1, Ndst2, Ndst3, Ndufa12, Ndufa2, Ndufa7, Ndufaf3, Ndufaf7, Ndufs1, Ndufs3, Ndufs8,
Necap1, Nelfb, Neto2, Neurog2, Niban3, Nicol1, Nif3l1, Nkiras1, Nkiras2, Nlgn2, Nlgn3, Nmb, Nme2, Nme3, Nme5, Nnat, Noc4l, Nom1, Nop2, Nop53, Noxred1, Npb, Npff, Npm3, Nr2c2ap,
Nr2f1, Nr2f1os, Sf1, Nras, Nrbp2, Nrn1l, Nron, Nrxn3, Nscme3l, Nsd2, Nsd3, Nsun2, Nthl1, Ntrn4it1, Nubp1, Nucleolin, Nudt16l1, Nup210l, Nvl, Nxf1, Nyap1, Oaz3, Ocel1, Ogg1, Ola1,
Orai3, Ormdl2, Osbpl7, Osgep, Ost4, Otx1, Otx2, Ovca2, Oxa1l, Oxld1, P3h3, P4hb, Pabpn1, Pacs1, Pagr1a, Pank4, Pantr1, Paqr6, Pard6a, Particl, Pbrm1, Pbx3, Pbxip1, Pcbd2, Pcbp1,
Pcdha11, Pcdha12, Pcdha7, Pcdhga10, Pcdhga11, Pcdhga12, Pcdhga3, Pcdhga4, Pcdhga5, Pcdhga7, Pcdhga8, Pcdhga9, Pcdhgb1, Pcdhgb2, Pcdhgb4, Pcdhgb5, Pcdhgb6, Pcdhgb7, Pcdhgb8, Pcdhgc5, Pcgf1, Pcif1, Pclaf, Pcna, Pcyt2,
Pdcd2, Pdf, Pdhb, Pdia2, Pdrg1, Pebp1, Peg3os, Pelo, Pex39, Pex5, Pfdn6, Phb1, Phf23, Phf5a, Phf7, Phip, Phkg1, Phtf1, Phtf1os, Phykpl, Pibf1, Pigo, Pik3ca, Pik3r4, Pip4k2b,
Pitrm1, Pla2g4b, Plce1, Plekhn1, Plin2, Plpp5, Plscr3, Pmch, Pmm2, Pmpca, Pnkp, Pnldc1, Pnma1, Pnn, Pnpla6, Pnrc2, Pofut2, Pofut4, Poglut1, Pold1, Poldip2, Polg2, Rpa2, Polr1c, Polr1h,
Polr1has, Polr2e, Polr2i, Polr2k, Pomt1, Pou3f3, Pou6f1, Ppcdc, Ppdpf, Ppfia1, Ppil4, Ppip5k1, Ppp1r10, Ppp1r11, Ppp1r14b, Ppp1r26, Ppp1r35, Ppp2r1b, Ppp3cb, Ppp4r2, Ppp6r1, Pram1, Prdm16, Prdx2, Preb,
Prelid1, Prelid3b, Prkag2os1, Prmt7, Proca1, Prorsd1, Prpf40a, Prr22, Prr7, Prss53, Psip1, Psma4, Psmb4, Psmb6, Psmc1, Psmc3ip, Psmc4, Psmc6, Psmd14, Psmd6, Psme3, Psmg2, Pspn, Ptcd1, Ptk7,
Ptpn6, Ptprcap, Pwwp2a, Pygo2, Qrich1, R3hcc1, R3hdm2, Rab11fip4os1, Rab24, Rab7, Rac3, Rack1, Rad23a, Rad9a, Ramacl, Ran, Ranbp1, Rassf8, Raver1, Rbbp4, Rbbp6, Rbm15b, Rbm22, Rbm3, Rbm39,
Rbm3os, Rbm4, Rbm4b, Rbm5, Rbm7, Rbmxl1, Rccd1, Rce1, Rcor2, Rdh5, Reep2, Rela, Reno1, Rex1bd, Rexo5, Rfc3, Rfng, Rfx5, Rhbdl1, Rhof, Rian, Ric8a, Rilp, Rin1, Rinl,
Rlf, Rnf113a2, Rnf151, Rnf181, Rnf225, Rnf40, Rnf41, Rnf5, Rnps1, Rogdi, Rom1, Rpf2, Rpl10, Rpl10a, Rpl11, Rpl12, Rpl13, Rpl13a, Rpl14, Rpl15, Rpl17, Rpl18, Rpl18a, Rpl19, Rpl21,
Rpl23, Rpl23a, Rpl24, Rpl26, Rpl27, Rpl27a, Rpl28, Rpl29, Rpl3, Rpl31, Rpl32, Rpl34, Rpl34-ps1, Rpl35, Rpl35a, Rpl36al, Rpl37, Rpl37a, Rpl39, Rpl41, Rpl6, Rpl7, Rpl7a, Rpl8, Rpl9,
Rplp0, Rplp2, Rpp21, Rpp25l, Rps10, Rps11, Rps12, Rps13, Rps15, Rps15a, Rps15a-ps4, Rps16, Rps17, Rps18, Rps19-ps3, Rps2, Rps20, Rps21, Rps25, Rps26, Rps27, Rps27a, Rps27l, Rps27rt, Rps28,
Rps3a1, Rps4x, Rps5, Rps6, Rps7, Rps8, Rps9, Rpsa, Rrh, Rrm2, Rrp36, Rsl1d1, Rsl24d1, Rsph6a, Rsrp1, Rtca, Rtl1, Rtraf, Rusc1, Saal1, Sack1e, Safb, Sap30bp, Sbds, Scamp3,
Scarna10, Scarna13, Scarna3a, Scarna3b, Scarna6, Scarna8, Scarna9, Scfd1, Scnm1, Sco2, Scrib, Scyl1, Sebox, Sec24c, Secisbp2, Selenoh, Selenon, Sephs2, Serinc4, Serpinc1, Serpinf2, Setd1a, Setd6, Sf3a1, Sf3a3,
Sf3b2, Sf3b4, Sfn, Sfpq, Sfr1, Sh3gl1, Siah1b, Sipa1, Sipa1l2, Sirt5, Sirt6, Sirt7, Six5, Skida1, Skp2, Slain1os, Slc17a9, Slc22a13b, Slc22a17, Slc23a1, Slc23a3, Slc25a2, Slc25a22, Slc25a3, Slc25a5,
Slc26a6, Slc2a4rg-ps, Slc33a2, Slc35b1, Slc35e1, Slc37a4, Slc38a2, Slc39a2, Slc39a3, Slc3a2, Slc44a4, Slc50a1, Slc5a5, Slc61a1, Slc75a1, Slc7a6os, Lat2, Slfnl1, Slx4, Slx9, Smarcad1, Smcr8, Smg5, Smg8, Smim22,
Smim26, Smim41, Smndc1, Smpdl3a, Snapc2, Snapc4, Snapc5, Snapin, Snhg1, Snhg12, Snhg14, Snhg17, Snhg4, Snhg6, Snhg8, Snhg9, Snip1, Snora15, Snora16a, Snora17, Snora19, Snora20, Snora21, Snora23, Snora24,
Snora26, Snora28, Snora2b, Snora3, Snora30, Snora31, Snora33, Snora34, Snora36b, Snora41, Snora43, Snora44, Snora52, Snora5c, Snora61, Snora62, Snora64, Snora65, Snora68, Snora69, Snora70, Snora74a, Snora75, Snora78, Snora7a,
Snora81, Snord100, Snord11, Snord110, Snord111, Snord12, Snord15a, Snord15b, Snord16a, Snord17, Snord19, Snord1a, Snord1b, Snord1c, Snord2, Snord22, Snord23, Snord32a, Snord33, Snord34, Snord35a, Snord35b, Snord37, Snord38a, Snord42a,
Snord42b, Snord43, Snord45b, Snord47, Snord4a, Snord52, Snord53, Snord55, Snord57, Snord58b, Snord61, Snord64, Snord65, Snord66, Snord67, Snord68, Snord69, Snord7, Snord70, Snord71, Snord72, Snord73a, Snord73b, Snord8, Snord82,
Snord83b, Snord85, Snord87, Snord88a, Snord88c, Snord89, Snord90, Snord91a, Snord92, Snord93, Snord95, Snord96a, Snord99, Snrnp70, Snrpa, Snx17, Snx18, Snx19, Snx25, Acat2, Sorbs2os, Sox1, Sox11, Sox15, Sox2,
Sp9, Spaca4, Spaca6, Spag1, Spag7, Spata25, Sphk2, Spib, Spire1, Spmap1, Spmip1, Spmip10, Spmip6, Sprtn, Spsb2, Sptbn1, Sra1, Srek1, Srp14, Srp19, Srp72, Srrt, Srsf1, Srsf2, Srsf3,
Srsf5, Srsf6, Srsf7, Ssh3, Ssmem1, Ssna1, Ssr2, Sstr2, Stac3, Star, Stau2, Stk16, Stmn1-rs1, Stoml2, Stpg4, Stx19, Stx5a, Styx, Sult1a1, Sumf2, Supt16, Surf1, Surf2, Syce1l, Synrg,
Sytl1, Tacc1, Tada3, Taf10, Taf7, Taf8, Tagln2, Tagln3, Taok2, Tapbp, Tas1r3, Tbc1d22bos, Tbcb, Tbcc, Tbk1, Tbkbp1, Tbxa2r, Tcaf1, Tceal1, Tchp, Tcirg1, Tcp1, Tctn2, Tdg, Tdg-ps2,
Tdrd7, Tead2, Terf2, Tet1, Tex54, Tfdp1, Tfip11, Tgfb1, Tgfbr3l, Thap3, Thoc2l, Thoc5, Thpo, Thumpd1, Tigd3, Timm10b, Timm13, Timm50, Timmdc1, Tinf2, Tlcd1, Tlcd2, Tlk2, Tm6sf2, Tm7sf2,
Tma7, Tmc4, Tmed4, Tmed9, Tmem106a, Tmem127, Tmem134, Tmem14c, Tmem179b, Tmem183a, Tmem185b, Tmem186, Tmem200b, Tmem204, Tmem209, Tmem210, Tmem223, Tmem230, Tmem234, Tmem240, Tmem250, Tmem267, Tmem33, Tmem81, Tmem86b,
Tmem88, Tmod4, Tmsb4x, Tnfaip8l2, Tnfrsf18, Tnfrsf25, Tnfrsf4, Tnk2os, Tomm22, Tomm6os, Top3a, Topors, Tor1aip2, Tor2a, Tpi1, Tpp1, Tpt1, Trappc4, Trex1, Trex2, Trim28, Trim41, Trim65, Trmt1, Trmt13,
Trmt2a, Trmt5, Trp53bp1, Trp53tg5, Tsc2, Tsc22d1, Tsc22d2, Tsnax, Tspyl1, Tssc4, Tssk2, Tssk3, Tstd1, Ttc19, Ttc32, Ttc9b, Tti1, Ttll3, Tuba1a, Tuba1b, Tubb2b, Tubb5, Tug1, Tulp3, Tusc2,
Tut1, Ubap1l, Ubc, Ube2c, Ube2d2b, Ube2d3, Ube2frt, Ube2s, Uba52, Ubox5, Ubqln2, Uchl1, Uck1, Uckl1, Ulk3, Unc45a, Unc50, Uqcrb, Uqcrc1, Urb2, Usb1, Usf2, Usp19, Usp21, Utp3,
Vamp2, Vcpip1, Vcpkmt, Vhl, Vps11, Vps13d, Vps18, Vps33a, Vps39, Vps52, Vps9d1, Wbp1, Wdr1, Wdr18, Wdr27, Wdr3, Wdr46, Wdr55, Wdr77, Wdr83, Wfikkn1, Wnk3, Wnk4, Ybey, Yif1a,
Yipf1, Yipf3, Ypel3, Ythdf2, Yy2, Zbtb11, Zbtb12, Zbtb22, Zbtb24, Zbtb3, Zbtb41, Zbtb6, Zc2hc1b, Zc3h10, Zcchc14, Zcchc18, Zcchc9, Zdhhc11, Zeb2os, Zfand4, Zfas1, Zfhx2os, Zfp110, Zfp111, Zfp12,
Zfp14, Zfp157, Zfp276, Zfp287, Zfp319, Zfp334, Zfp35, Zfp36l1, Zfp36l2, Zfp414, Zfp451, Zfp46, Zfp507, Zfp512b, Zfp513, Zfp568, Zfp580, Zfp597, Zfp652, Zfp653, Zfp654, Zfp68, Zfp7, Zfp74, Zfp740,
Zfp764l1, Zfp768, Zfp771, Zfp775, Zfp866, Zfp871, Zglp1, Zgpat, Zic1, Zic2, Zmat2, Zmiz2, Zmym2, Zmynd10, Znfx1, Znhit2, Zscan18, Zscan2, Zscan25, Zswim1, Zswim7, Zswim8, Zswim9

Set: H3K36me3 brain mm9
